# cell migration to the midline involved in heart development (GO:0003318)

Organism: Danio rerio
Source: FishEnrichr library GO Biological Process 2018
Set type: genes annotated to a Gene Ontology biological process

Genes (12):
cemip2, ednrab, fn1a, gata4, gata5, gata6, hspb7, s1pr2, snai1b, sphk2, spns2, tdgf1
